Diseases of carbohydrate metabolism
Homo sapiens, miEAA, miRPathDB Reactome mature

microRNAs (8):
- hsa-miR-301b-3p
- hsa-miR-3666
- hsa-miR-301a-3p
- hsa-miR-6716-5p
- hsa-miR-4295
- hsa-miR-454-3p
- hsa-miR-653-5p
- hsa-miR-130a-3p
